Organism: Escherichia coli K-12
Source: Gene Ontology annotations
Aspect: biological process
Evidence codes: EXP inferred from experiment; IEA electronic annotation; IMP mutant phenotype

Genes annotated directly (4):
- metI (L-methionine/D-methionine ABC transporter membrane subunit): acts upstream of or within, EXP PMID:12169620; EXP PMID:12218041
- metQ (L-methionine/D-methionine ABC transporter membrane anchored binding protein): acts upstream of or within, EXP PMID:12169620; EXP PMID:12218041 | involved in, IEA
- nlpA (lipoprotein-28): acts upstream of or within, EXP PMID:12819857; EXP PMID:23852867 | involved in, IEA
- yjeH (L-methionine/branched chain amino acid exporter): acts upstream of or within, IMP PMID:26319875

Further genes annotated to more specific terms (1):
metN

GO term: methionine transport
The directed movement of methionine, 2-amino-4-(methylthio)butanoic acid, into, out of or within a cell, or between cells, by means of some agent such as a transporter or pore.
Identifier: GO:0015821
Parent terms: is a sulfur amino acid transport; is a amino acid transport
Child terms with annotated genes: D-methionine transmembrane transport (4); methionine import across plasma membrane (4)
